Transcription factor: shep (alan shepard)
Species: Drosophila melanogaster
Database: TFLink, small- and large-scale evidence

Targets (2758):
14-3-3epsilon, 140up, 18w, 18w-RA, 4E-T, Aats-val-RA, aay, ab, Abca3, ABCD, Abcd3, Abl, abs, Ac78C, Ac78C-RA, Acbp1, AcCoAS, Ace, Acsl, Acsl-RA, Act42A, Act5C, Actn, Ada, Ada2b,
Ada3, AdamTS-B, Adar, Adgf-A, Adgf-A2, Adsl, Adss, Ae2, Aef1, ago, Akap200, Akr1B, Aladin, alc, Aldh7A1, Alg-2, Alg1, alien, AlkB, Alp12, alpha-Cat, alpha-Est9, alpha-Man-Ib, alpha-Man-IIb, alpha-PheRS,
alphaTub84B, Als2, alt, amon, AMPdeam, Ank, Ank2, Ank2-RH, anne, anox, Anp32a, Ant2, AnxB10, AnxB11, AnxB9, aop, Aos1, AOX1, AP-1mu, AP-1sigma, AP-1sigma-RA, AP-2alpha, Apc, APC4, aph-1,
apolpp, Apoltp, apt, apt-RB, aqz, aralar1, Arc1, Arc2, Arf4, ArfGAP3, Arfrp1, ArgRS-m, Ark-RB, Arl1, Arl4, Arl8, armi, Arp10, Art3, Asator, ash1, AsnS, Asph, AspRS-m, ast,
asun, Asx, Ate1, Atet, Atf6, Atg1, Atg13, Atg16, Atg18a, Atg6, Atg9, atms, atos, Atox1, Atpalpha, ATPsynbeta, ATPsynC, ATPsynD, ATPsynO, Atx2, aus, awd, Axn, B4, B52,
bab2, babos, Bacc, Baldspot, barc, barr, baz, bbg, bbg-RC, bbx, BCAS2, Bcat, BcDNA.GH05095, BcDNA.GH07921, BcDNA.GH08789, BcDNA.LD22679, BcDNA:AT03227, BcDNA:LD21794, BckdhB, BCL7-like, bcn92, Bdbt, bdg, Bdp1, be,
beag, beat-IIIc, Bem46, Best1, BEST:GH09055, Bet1, beta'COP, beta-Man, beta-PheRS, beta-Spec, beta4GalNAcTB, betaTub56D, betaTub60D, Bhmt, bib, BicD, bigmax, bin3, bip1, bip2-RA, blow, blow-RA, blow-RB, bmm, BNIP3,
boca, bocks, BOD1, boi, boi-RD, Boot, bor, BORCS5, brat, brk, brm, Brms1, bru-2-RE, bru2, BRWD3, brwl, Bug22, Bulli, bun, Bx, Bx42, by, c, c(2)M, Ca-alpha1T,
cact, Cad86C, Cad87A, Cadps, CAH3, CalpA, CalpB, Calr, Cals, Cam, CaMKI, CaMKII, CanB, CAP, Cap-H2, Cap-H2-RB, caps, car, CARPB, caz, cbt, Ccdc85, CCKLR-17D3, CCT2, CCT5,
Cct5-RB, CCT6, CCT8, Ccz1, CD98hc, CDase, Cdc27, Cdc50, Cdc7, Cdep, CdGAPr, cdi, cdi-RA, Cdk1, Cdk12, CDK2AP1, Cdk8, ced-6, CenG1A, Cep164, cer, Cerk, Cfp1, Cftr, CG10011,
CG10057, CG10077, CG10139, CG10147, CG10165, CG10232, CG10237, CG10237-RC, CG10274, CG10286, CG10333, CG10343, CG10348, CG10376, CG10395, CG10405, CG10413, CG10433, CG10444, CG10465, CG10466, CG10512, CG10512-RA, CG10517, CG10527,
CG10581, CG10602, CG10731, CG10731-RA, CG10737, CG10738, CG10738-RA, CG10802, CG10804, CG10863, CG10949, CG10962, CG11035, CG11050, CG11052, CG11071-RA, CG11076, CG11089, CG11138-RC, CG11247, CG11248, CG11267, CG11293-RA, CG11309, CG11352-RD,
CG11357, CG11360, CG11367, CG11414, CG1142, CG11436, CG1146, CG11555, CG11597, CG11597-RA, CG11601, CG11638, CG11638-RA, CG11655, CG11679, CG11686, CG11699, CG11700, CG11710, CG11771, CG11788, CG11790, CG11791, CG11807, CG11838-RB,
CG11844-RB, CG11857, CG11858, CG11859-RA, CG11870-RC, CG11872-RA, CG11883, CG11927, CG11935, CG11975, CG12054, CG12065, CG12075, CG12091, CG12106, CG12128, CG12128-RA, CG12129, CG12155, CG12177, CG12214-RB, CG12237, CG12290, CG12325, CG12338-RA,
CG12343, CG1236, CG12379, CG12384, CG12402, CG12520, CG12541, CG12560, CG12567, CG12567-RC, CG12567-RE, CG12643, CG1265, CG12698, CG1275, CG12765-RA, CG12863, CG12863-RA, CG12880, CG12929, CG12929-RA, CG12929-RB, CG12935, CG12948, CG12950-RA,
CG12986, CG13001, CG13004, CG13004-RA, CG13085, CG1309, CG13252, CG13295, CG13365, CG13372, CG13390, CG13390-RA, CG13398, CG1344, CG13484, CG13501, CG13531, CG13551, CG13560, CG13560-RA, CG13605, CG13638, CG13689, CG13698, CG13784,
CG13800-RA, CG13806, CG13850, CG13886, CG13887, CG13887-RB, CG13887-RC, CG13893, CG13895, CG13896, CG13901, CG13917, CG13933, CG13970, CG13970-RA, CG1407, CG14073, CG14079, CG14085, CG1416, CG14207, CG14207-RA, CG14244, CG14253, CG14269,
CG14275, CG14292, CG14292-RA, CG14353-RA, CG14438-RB, CG14440, CG14441, CG14450, CG14450-RA, CG14451, CG14464, CG14523-RA, CG14527-RA, CG14629, CG1463, CG14641, CG14642, CG14645, CG14647, CG14664, CG14664-RA, CG14696, CG14696-RA, CG14710, CG14711,
CG14755-RA, CG14796-RA, CG1486, CG14907, CG14907-RB, CG14965, CG14971, CG14982, CG14995, CG14995-RC, CG14995-RD, CG15011, CG15012, CG15019, CG15082, CG15083, CG15097, CG15098, CG15141, CG15208, CG15209, CG15211, CG15237, CG15365, CG15390,
CG15435, CG15465, CG15482, CG15514, CG15601, CG15675, CG1572, CG15739, CG15744-RA, CG15747, CG1575, CG1578, CG15784, CG1582, CG15822, CG15828-RB, CG15861, CG15891, CG15891-RA, CG15892, CG15916, CG1602, CG1620, CG1628, CG1635,
CG16718-RB, CG1677, CG16890, CG16903, CG16936-RA, CG16971, CG16972, CG17002, CG1703, CG17294, CG17327, CG17337-RA, CG17364, CG1738, CG17385, CG17454-RA, CG17490, CG17493, CG17494-RB, CG17508, CG17508-RA, CG17544, CG17568, CG17597, CG17625,
CG1764, CG17646, CG17646-RA, CG17648, CG17691-RA, CG17691-RE, CG17691-RG, CG17712, CG17778, CG17816, CG17834, CG17838-RE, CG17838-RF, CG17883, CG1792, CG17928, CG18135, CG18135-RA, CG18135-RC, CG18135-RD, CG18213, CG18213-RB, CG18259, CG18273, CG18476,
CG18528, CG18547, CG18549, CG18659, CG18659-RA, CG18766, CG1910, CG1927, CG1943, CG1998, CG2004, CG2059, CG2100, CG2129, CG2247, CG2258, CG2493, CG2519, CG2604, CG2608, CG2611, CG2641, CG2685, CG2694, CG2698,
CG2712, CG2747, CG2765, CG2852, CG2865, CG2915, CG2924, CG2972, CG30015, CG30046-RB, CG30089, CG30156, CG3032, CG30349, CG3036, CG30383, CG3040, CG30440, CG3045, CG30460, CG30460-RA, CG30460-RB, CG3061, CG3071, CG3085,
CG31033-RB, CG31033-RE, CG31038, CG31038-RC, CG31075, CG31125, CG31141, CG31176, CG31211, CG31232, CG31367-RA, CG31368, CG31381, CG31381-RA, CG31392, CG31392-RA, CG3156, CG31635, CG31637, CG31638, CG31678, CG3168, CG31689, CG31710, CG31720-RA,
CG31763-RA, CG31789, CG31808-RC, CG31886, CG31917, CG31998, CG31998-RA, CG32016-RC, CG32017, CG32022, CG32043-RC, CG32066, CG32115, CG32147, CG32161, CG32176, CG32221, CG3223, CG32243, CG32249, CG3226, CG32264, CG32264-RB, CG32264-RE, CG32264-RF,
CG32306-RD, CG32354, CG32365, CG32369, CG32377-RA, CG32428, CG32428-RA, CG32448, CG32452, CG32452-RB, CG32473, CG32473-RA, CG32473-RB, CG32473-RC, CG32506-RB, CG32521-RA, CG32541-RA, CG32549-RA, CG32576, CG32626-RD, CG32647, CG32685-RC, CG32705, CG32717-RA, CG32741-RA,
CG32767, CG32767-RB, CG3277, CG32772, CG32813, CG32813-RC, CG32813-RD, CG32813-RE, CG32856, CG32982, CG33056-RE, CG33062, CG3309, CG33111, CG33170, CG33170-RA, CG33217, CG33232-RA, CG33256-RA, CG3342, CG33494, CG33691-RB, CG33714-RA, CG33941, CG34117,
CG34117-RA, CG34125, CG34125-RA, CG34203, CG34231, CG34242-RA, CG3426, CG34288, CG34317-RA, CG34325, CG34346-RD, CG34347, CG34355, CG34359-RC, CG3437, CG34370, CG34376, CG34396, CG34417, CG3529, CG3552, CG3587, CG3603, CG3609, CG3625,
CG3651, CG3652, CG3655, CG3726, CG3735, CG3740, CG3744, CG3764, CG3770, CG3815, CG3860, CG3862, CG3902, CG3909, CG3918, CG40045, CG40045-RA, CG4042, CG4080, CG4098, CG41099, CG41128, CG41378, CG41378-RA, CG41623-RA,
CG4174, CG42238, CG42238-RA, CG42240, CG42240-RA, CG42258, CG42286-RA, CG42327, CG42340, CG42353, CG42354, CG42388-RF, CG42389-RG, CG4239, CG42391, CG42394, CG42496, CG42497, CG42524, CG42542, CG42550-RA, CG42598, CG42663, CG42663-RB, CG4267,
CG42671, CG42674, CG42699, CG42724, CG42747, CG42775-RA, CG4278, CG42788, CG4291, CG43155, CG43273, CG43346, CG4338, CG4360, CG43658, CG43736, CG43759, CG43954, CG4404, CG4408, CG44088, CG44194, CG44286, CG4440, CG44838,
CG45071, CG45085, CG45087, CG45089, CG45092, CG45101, CG45218, CG45263, CG45544, CG4572, CG4592, CG4593, CG4596, CG4598, CG4619, CG4630, CG46306, CG46311, CG46314, CG46385, CG4645, CG4658, CG4678, CG4686, CG4733,
CG4822, CG4860, CG4914, CG4927, CG5004, CG5013, CG5056, CG5087, CG5112, CG5191, CG5214, CG5254, CG5355, CG5445, CG5446, CG5455, CG5500, CG5554, CG5577, CG5611, CG5676, CG5707, CG5708, CG5715, CG5746,
CG5758, CG5776, CG5823, CG5828, CG5835, CG5846, CG5853, CG5854, CG5861, CG5885, CG5888, CG5913, CG5916, CG5946, CG5966, CG6006, CG6094, CG6178, CG6204, CG6287, CG6293, CG6310, CG6316, CG6330, CG6333,
CG6357, CG6420, CG6424, CG6425, CG6454, CG6470, CG6479, CG6511, CG6565, CG6610, CG6656, CG6685, CG6689, CG6695, CG6700, CG6766, CG6785, CG6805, CG6833, CG6854, CG6891, CG6959, CG6961, CG6962, CG6983,
CG7029, CG7044, CG7099, CG7115, CG7130, CG7139, CG7149, CG7156, CG7183, CG7220, CG7227, CG7231, CG7322, CG7369, CG7382, CG7453, CG7458, CG7460, CG7518, CG7530, CG7536, CG7546, CG7556, CG7632, CG7656,
CG7706, CG7744, CG7747, CG7785, CG7789, CG7841, CG7849, CG7879, CG7889, CG7920, CG7950, CG7963, CG8003, CG8004, CG8026, CG8036, CG8067, CG8128, CG8173, CG8180, CG8187, CG8206, CG8272, CG8298, CG8312,
CG8323, CG8441, CG8468, CG8478, CG8526, CG8545, CG8547, CG8726, CG8788, CG8814, CG8944, CG9003, CG9008, CG9147, CG9171, CG9175, CG9216, CG9243, CG9281, CG9302, CG9328, CG9332, CG9346, CG9360, CG9399,
CG9436, CG9467, CG9471, CG9663, CG9667, CG9674, CG9727, CG9798, CG9815, CG9890, CG9896, CG9945, CG9948, CG9966, CG9981, CG9986, CG9992, chas, chb, Chchd2, Chd1, Chd3, Chd64, CheB38c, CHES-1-like,
CHES-1-like-RA, CHES-1-like-RB, chif, chk, CHKov1, chm, chm-RA, CHMP2B, chn, Chpf, Chro, Chsy, ci, CIA30, Ciao1, CIAPIN1, cib, cic, cindr, Cip4, Cip4-RB, Cipc, Ciz1, CkIIalpha, cl,
Clamp, Clbn, Clic, CLIP-190, Clp, ClpP, ClpX, clu, Cmpk, cnc, Cndp2, cnn, cno, CNPYb, Cnx99A, Coa8, Cog3, Col4a1, comm2, Coprox, Coq10, Coq8, Coq9, cora, CoRest,
corn, coro, corolla, cort, Cortactin, corto, Cox17, COX5A, COX7B, COX8, Cp190, cpa, Cph, cpo, Cpr, Cpr72Eb, Cpsf100, Cpsf160, crb, crc, CrebA, CRIF, Crk, crm, crp,
Csk, CSN4, ct, CT19744, cta, Ctf4, Cth, ctp, Ctps, Ctr1A, Ctr1A-RA, Ctr9, CtsK1, CtsL1, CtsL4, cu, cue, Cul2, Cul6, cv, cv-2, cv-d, cwo, CycA, CycD,
CycG, CycH, CycH-RA, CycK, Cyp4e2, Cyp6a2, Cyp6a20, Cyp6a8, Cyp6a9, Cyp6d4, Cyp9c1, Cyt-b5, Cyt-b5-r, Cyt-c-p, D2hgdh, d4, da, Daao1, Dab, Dad, dally, dap, Dap160, Dark, Datp,
daw, Daxx, dbe, dbo, Dbp80, dco, DCP2, Dcps, DCTN1-p150, DCTN2-p50, Dd, Ddx1, Deaf1, DEF8, Dek, Dek-RC, Det, Df31, Dg, Dgp-1, dgt5, dgt6, Dh44-R2, DhpD, Diap1,
Dif, dikar, dind, DIP-epsilon, DIP1, DIP1-RB, Dip2-RA, Dis3, Dis3-RA, dl, Dlip2, dlp, dm1, Dmel\CG12688, dmGlut, dmpd, Dmtn, DnaJ-1, DnaJ-H, DnaJ-H-RB, dnc, dnr1, Doa, dock, dod,
Dp1, Dph1, Dpit47, Drak, Drat, Drep1, Drep4, Drice, drl, dro6-RA, Dronc, drongo, drongo-RC, drongo-RE, Drsl6, Dscam1, dup, Dus2, Dus3, dve, dx, Dyrk2, Dyrk3, Dys, E(spl)m3-HLH,
E(spl)mbeta-HLH, E(var)3-9, e(y)2, e(y)2b, E(z), E23, E3, Eato, ebi, ec, ecd, eco, EcR, Edem1, edl, EDTP, eEF1alpha1, eEF1delta, eEF2, eg, egl, egr, eIF2Bbeta, eIF2D, eIF3m,
eIF4G1, eIF4G2, eIF5B, eIF5B-RB, eIF6, Eip74EF, Eip75B, Eip78C, elav, elB, elgi, elm, Elp1, Elp5, ema, EMC1, EMC10, EMC2B, EMC5, EMC6, EMC7, ena, EndoA, EndoGI, Eno,
Eogt, Eph, Eph-RC, Ephrin, Eps-15, Ercc1, ERp60, ERR, Esyt2, Etf-QO, Etfb, Evi5, ex, Exo84, exo84-RA, ey, f, Faa, fabp, Faf2, Fam92, Fas2, FASN1, Fatp1, Fatp3,
fbp, Fbw5, Fbxl4, Fbxo42, Fdh, Fdx2, Fem-1, Fen1, fend, FER, Fer1HCH, Fer1HCH-RB, Fer2LCH, Fhos, Fib, Fibp, Fili, Fili-RC, Fim, Fim-RC, Fim-RD, Fis1, Fit1, Fkbp14, Fkbp59,
fliI, flw, Fmo-2, fng, fog, foi, fok, for, form3, form3-RA, foxo, Fpgs1, fra, fra-RA, frc, frj, Frl, fru, Fs, fs(1)h, fs(1)K10, fsd, ftz-f1, FucTA, Fum1,
Fur1, fwd, fz, fz2, fz3, Gadd45, Gale, Galphas, Gapdh1, Gapdh2, GATAd, gbb, Gbeta13F, Gbp1, Gbp2, Gbs-70E, GCC185, gce, gce-RA, Gclc, Gclm, GCS1, Gdap2, Gdh, GEFmeso,
gem, Gen, Gfat2, GILT2, Gip, Girdin, gish, GLaz, GLaz-RA, GlcAT-P, GlcAT-S, glec, Gli, GlnRS, glo, Glo1, GluProRS, Glut4EF, Glycogenin-RB, Glyctk, Glyp, Gmer, GMF, Gmppa, Gnf1,
Gnpat, Got2, Got2-RA, Gp150, Gp150-RC, Gp93, Gpdh1, GPHR, gpp, Gprk1, Gprk2, Graf, grau, Grip, Grip71, Grip84, grk, grp, Grx3, gs, GstD1, GstD3, GstE1, GstE10, GstE12,
GstE3, GstO1, GstO3, GstS1, GstT3, GstT4, Gtpx, Gug, gukh, gus, gw, GYC, Gyc76C, Gyg, H, Hacd1, hang, Hap40, Haspin, hbs, hbs-RB, Hcf, HDAC4, HDAC4-RB, heca,
hdly, Hel89B, Herp, Hers, Hex-A, Hexo1, Hexo2, hfw, hid, Hil, HipHop, HIPP1, His3, His3.3A, His3.3B, HisRS, Hk, HmgD, Hml, Hmu, Hmu-RA, Hnf4, how, HP5, HP5-RB,
Hph, HPS1, Hr3, Hr96, Hrb87F, Hrb98DE, hrm, Hs2st, Hs6st, Hsc70-3, Hsc70-4, Hsf, Hsl, Hsp110, Hsp22, Hsp23, Hsp26, Hsp27, Hsp67Bc, Hsp70Aa, Hsp70Ab, Hsp83, hth, htl, HtrA2,
hts, hwt, Hydr1, Hydr2, hzg, Ice1, Icmt, ics, idc, Idgf3, Idgf6, Idh, Idh-RC, Idh3a, ifc, Ifrd1, IKKbeta, IKKepsilon, imd, Iml1, Imp, ImpL2, inaE, inc, Indy,
Ing5, Ino80, Inos, INPP5E, InR, insc, IntS10, IntS11, IntS2, IntS3, Inx2, Inx3, Ip259, IP3K1, IP3K1-RA, IP3K2, Ip6k, iPLA2-VIA, Irc, ire-1-RC, Ire1, Irp-1A, Irp-1B, isoQC, ITP,
itpl1, itpl2, Itpr, jdp, Jhe2, Jheh1, Jheh2, JIL-1, jim, jing, JMJD7, jog-RB, jtb, Jupiter, jvl, kal-1-RA, Kal1, Karl, Karl-RB, Kat60, kat80, katanin-60-RA, kay, Kdm2, Kdm4B,
kdn, Kdsr, kek1, kek1-RA, kek4, ken, kibra, Kif3C, kirre, kirre-RA, klar, KLHL18, Klp10A, Klp31E, Klp98A, klu, Kmn1, Kmn2, kmr, koi, koi-RA, koko, koko-RF, KP78a, KP78b,
Kpc1, kra, kraken, KrT95D, krz, kst, Kua, kune, kuz, kz, l(1)G0196, l(1)G0320, l(2)05714, l(2)05714-RB, l(2)37Cb, l(2)37Cd, l(2)gd1, l(2)k04810, l(2)k05819, l(2)k05819-RB, l(2)k09848, l(2)k14505, l(3)04053, l(3)07882, l(3)72Dn,
l(3)80Fg, l(3)80Fj, l(3)82Fd-RB, l(3)82Fd-RG, l(3)82Fd-RJ, l(3)82Fd-RM, l(3)82Fd-RN, l(3)82Fd-RQ, l(3)neo38, La, Lac, lace, lama, Lamp1, Lamtor5, LanA, LanB2, lap, lark, larp, Larp4B, Lasp, lawc, lbk, lbk-RA,
Ldh, Leash, LeuRS-m, lgs, lilli, Lint-1, Liprin-beta, Lis-1, Lk6, LKRSDH, lmgA, lmgB, Lmpt, loco, lok, lola, Lpin, LpR2, lqfR, Lrch, LRP1, Lrp4, LRR, Lrr47, Lrrk,
Lsd-2, LSm3, lt, luna, lz, m-cup, M1BP, M6, mAcon1, Mad, Madm, Maf1, MagR, magu, mahe, mal, Mal-A5, mam, mamo, mamo-RC, Map205, Map60, MAPk-Ak2, Marf1, Mau2,
mbc, mbc-RA, MBD-like, MBD-R2, mbl, mbm, Mbs, Mbs-RA, Mcm2, MCTS1, MCU, mdu, mdy, me31B, Mec2, MED19, MED21, MED23, MED25, MED26, MED27, MED4, MED7, mei-41, mei-P26,
mei-S332, Meics, meigo, Mekk1, melt, Meltrin, Men, Men-b, MESK2, MESR3, MetRS, Mettl3, mew, mfas, mfas-RG, mfas-RJ, mfas-RK, mfas-RO, mfr, mfrn, MFS14, MFS15, MFS16, MFS18, MFS3,
Mgat2, Mic26-27, Mical, MICAL-like, Mio-RE, mip120, mip130, Miro, Mitf, Mitofilin, Mkk4, Mkp3, Mkrn1, Mks1, mld, mld-RA, mle, mlt, Mmp1, Mmp1-RC, Mmp1-RD, Mmp2, Mms19, mms4, mmy,
mnd, mnd-RE, MnM, Mnr, Mob2, Moca-cyp, Mocs1, Mocs2A, Mocs2B, mod, Moe, mol, Mondo, mor, MP1, Mpi, mrj, MRP, Mrp4, mRpL11, mRpL17, mRpL20, mRpL21, mRpL23, mRpL28,
mRpL3, mRpL34, mRpL35, mRpL4, mRpL42, mRpL44, mRpL49, mRpS10, mRpS18B, mRpS23, mRpS26, mRpS31, mRpS5, mRpS6, mRpS7, Mrtf, Mrtf-RC, ms(3)K81, msb1l, MSBP, msi, msi-RB, msl-1, msn, Msp300,
MsrA, Mtap, mtd, MTF-1, mtgo, mth, mthl1, mthl15, mthl5, Mtl, Mgtor, Mtpbeta, Mtr4, mub, muc, mud, Mur2B, mura, mura-RC, mxt, Myb, Mybbp1A, myo, Myo31DF, mys,
N, Nab2, Nacalpha, nAChRbeta3, NaCP60E, nAcRbeta-21C-RB, Nadk1a, Nagk, Naprt, Naus, Naxd, Naxe, Ncc69, nclb, ncm, ND-20, ND-24, ND-49, ND-AGGG, ND-ASHI, ND-MLRQ, ND-MNLL, ND-SGDH, Ndae1, NdufV3,
nebu, nej, NELF-B, Neos, Nepl19, Nepl20, nero, nes, nesd, net, NetA, neur, Nf-YC, NFAT, Nhe3, NHP2, ninaG, NiPp1, Nipped-B, nito, NK7.1, nkd, nmdyn-D7, nmo, Nmt,
Nnp-1, Noa36, noc, Noc1, noi, Non2, nonA, Nost, Not3, Npc1a, Npc2a, Nrg, nrm, nrv1, NSD, Nt5a, Nt5b, Ntan1, ntc, Ntf-2, NTPase, Nuak, Nubpl, nudC, nuf,
nuf-RB, Nuf2, Nulp1, Nup107, Nup35, Nup43, Nup93-1, Nup98-96, Nurf-38, Nxf3, oaf, Oat, Oatp30B, Oatp30B-RC, Oatp74D, Oda, Ogdh, olf186-M, ome, Or71a, Or88a, Orct, ORF1, orion, osa,
osp, otk, out, ova, p115, p120ctn, p120ctn-RA, p130CAS, p130CAS-RA, p38a, p38b, P58IPK, P5cr-2, p8, Pa1, pAbp, pad, Paics, pain, Paip1, Pak, Pak3, pan, PAN3, PAPLA1,
Parp1, path, Patsas, pav, Pax, Pax-RF, PCB, Pcl, pcs, Pdcd4, Pde11, Pde8, pdgy, Pdhb, Pdi, Pdk1, pdm3, Pdp, Pdss2, pelo, Pepck, Peritrophin-A, pes, Pex11c, Pex12,
Pex13, Pex14, Pex16, Pex23, Pex3, Pex6, Pez, Pez-RA, Pfdn2, Pfdn4, Pgant3, Pgant35A, Pgant5, Pgant9, PGAP1, PGAP2, Pgd, Pgk, Pgm2a, PGRP-LF, ph-d, ph-d-RB, ph-p, PH4alphaEFB, Phf5a,
PhKgamma, PhKgamma-RA, pho, phr, phr6-4, Pi3K59F, Pi3K68D, Pi3K92E, pico, pie, Piezo, PIG-G, PIG-L, PIG-N, PIG-T, pigs, Pino, PIP4K, Pis, Pisd, pita, Pits, Pitslre, pix, Pka-R2,
pkaap, Pkn, Pld, PlexA, plexA-RB, PlexB, Pli, pll, Plod, Plp, plum, PMCA, Pngl, Pnn, PNPase, pnr, pns, pnt, pnut, PNUTS, poe, PolD2, PolQ, Polr1D, Polr2A,
Polr2B, Polr2F, Polr2H, Polr2I, Polr2J, Polr2K, Polr3B, Polr3G, PolZ1, pont, Pop4, porin, Pp2B-14D, Pp2C1, Ppa, Ppcdc, PpD3, ppk5, PpN58A, PPO3, PPP1R15, PQBP-1-RA, PQBP1, prage, pre-mod(mdg4)-AA,
pre-mod(mdg4)-AB, pre-mod(mdg4)-AD, pre-mod(mdg4)-AE, pre-mod(mdg4)-B, pre-mod(mdg4)-C, pre-mod(mdg4)-E, pre-mod(mdg4)-G, pre-mod(mdg4)-H, pre-mod(mdg4)-I, pre-mod(mdg4)-J, pre-mod(mdg4)-K, pre-mod(mdg4)-L, pre-mod(mdg4)-N, pre-mod(mdg4)-O, pre-mod(mdg4)-P, pre-mod(mdg4)-T, pre-mod(mdg4)-U, pre-mod(mdg4)-V, pre-mod(mdg4)-W, pre-mod(mdg4)-X, pre-mod(mdg4)-Y, pre-mod(mdg4)-Z, Prestin, Prestin-RA, primo-1,
PRL-1, prod, pros, Prosalpha4, Prosalpha5, Prosalpha6, Prosap, Prosbeta1, Prosbeta7, Prp19, Prp3, Prps, Prtl99C, Prx2, Prx6005-RA, Prx6a, ps, ps-RK, Psa, Psa-RA, Psa-RC, Psf1, Psf3, psidin, psq,
Pss, ptc, pths, Ptp10D, Ptp4E, Ptp4E-RC, Ptp52F, Ptp99A, Ptpa, Ptpa-RA, Ptpmeg, puc, pum, puml, Pur-alpha, Pvf2, Pvr, Pvr-RA, Pvr-RF, px, px-RC, pxb, pyd, pyd-RJ, PyK,
pyr, qkr54B, qm, r2d2, Rab18, Rab3-GAP, Rab32, Rab39, Rab5, Rab9, RabGGTa, RabGGTb, Rac2, Rad23, RalGPS, Ran, Ranbp16, RanGAP, RapGAP1, ras, raskol, RASSF8, rau, raw, Rb97D,
Rbcn-3B, Rbf, Rbf2, Rbfox1, Rbp1-like, Rbsn-5, Rcd2, Rchy1, rdgB, rdgBbeta, Rdh1, rdog, rdx, Reck, RecQ5, RecQ5-RB, Reepl1, Ref1, REG, Remo, rempA, Reph, Reps, rept, REPTOR,
REPTOR-BP, retm, Rexo5, rg, Rgk1, rgn, rhea, rhea-RA, rho, rho-7, RhoGAP15B, RhoGAP15B-RB, RhoGAP68F, RhoGAP71E, RhoGDI, RhoGEF4, RhoL, RhoU, Ric, ric8a, Rich, Rint1, RIOK2, Rip11, Ripalpha,
rl, Rme-8, Rme-8-RA, RNASEK, Rnb, Rnf11, rngo, RnpS1, RnrS, robo2, rols, Root, row, RPA1, Rph, rpk, rpk-RA, RpL10, RpL10Ab, RpL11, RpL18, RpL21, RpL22, RpL23, RpL24,
RpL26, RpL27A, RpL29, RpL3, RpL30, RpL31, RpL35, RpL35-RA, RpL36, RpL37-1, RpL38, RpL4, RpL41, RpL5, RpL6, RpL7, RpL7A, RpL8, RpLP0, RpLP1, Rpn13, Rpn8, Rpp14a, rpr, RpS10b,
RpS11, RpS12, RpS15, RpS15Aa, RpS17, RpS19b, RpS26, RpS27A, RpS28b, RpS3A, RpS4, RpS5a, RpS8, Rrp42, Rrp46, Rrp47, Rrp5, Rsbp15, Rsf1, rst, rswl, rt, RtGEF, Rtnl1, Rtnl1-RD,
rumi, rux, S, S6KL, Sac1, Saf6, Saf6-RA, SAK, Sam-S, SamDC, Samuel, Sap-r, Sap130, Sara, Sarm, sba, Sbat, sbb, sbr, Sc2, Sc2-RA, SCaMC, SCAP, scb, SCCRO4,
scf, Sclp, ScpX, scra, Scsalpha2, scyl, Sdc, SdhA, SdhC, sdk, sdt, sdt-RB, sea, Sec24CD, Sec3, Sec5, Sec61alpha, Sec61beta, Sec61gamma, SecS, SelT, Sema5c, Sep4-RG, Sep5-RB, Septin1,
Septin4, Septin5, sesB, Sesn, Set1, Set8, SF1, SF1-RA, SF2, Sf3a1, Sf3b3, Sf3b6, sfl, Sfp26Ad, Sfxn1-3, Sfxn2, Sgf29, sgg, Sgt, SH3PX1, Shark, Shc, shd, shep, shf,
shg, shi, Shmt, shot, Shrm, sicily, sick, side-VII, sima, simj, Sin1, sip2, sip2-RC, sip2-RD, Sirt1, Sirt2, Sirt6, Sirup, siz, Sk2, skd, SKIP, sktl, Slc25A46a, SLC5A11,
Slh, sli, Slik, slim, Slip1, SLIRP1, SLIRP2, Slmap, slv, sm, SMC2, SMC5, SMC6, smg, smp-30, Sms, Smyd3, Snap24, Snap29, SNF4Agamma, sno, Snoo, Snoo-RD, Snp, sNPF,
Snr1, Snrk, snRNP-U1-C, SNRPG, Snx21, Snx27, sog, sol, solo, sov, Sox14, spas, SpdS, spel1, Spf30, Spf45, spg, spi, spict, spin, spir, spirit, Spn, spn-A, spn-B,
Spn-RA, Spn42Da, Spn42Db, Spn42Dc, Spn88Ea, Spn88Eb, SPoCk, SPoCk-RC, Spp, spri, sprt, Spt-I, Sptr, spz, sqh, Sqor, squ, sqz, sr, Src42A, Src64B, SREBP, Srlp, srp, Srp19,
Srp54k, Srp68, SRPK, SRPK-RA, SRPK-RB, SRPK-RC, SrpRbeta, Sry-delta, Ssl1, ssp2, SsRbeta, St3, sta, stai, stai-RB, Stat92E, stck, step, stg, Stlk, Strip, stx, sty, Su(H), su(Hw),
Su(Tpl), Su(var)2-HP2, Su(z)2, subdued, Sulf1, Sumo, Sur, Sur-8, sut1, SuUR, Svil, sw, swa, Swip-1, swm, Syb, Syn1, syndapin, Syp, Syx1A, Syx5, tacc, tacc-RA, tacc-RE, Taf1,
Taf13, TAF1C-like, Taf2, Taf3, Taf5, Taf6, Taf7, tai, tai-RA, Tailor, Taldo, tamo, Tango1, Tango14, Tango4, Tap42, tapas, Tapdelta, tara, Targ1, Targ2, Tasp1, tay, tbc, Tbc1d22,
Tbh, TBPH, Tcs5, Tctp, Tdg, Tdrd3, tefu, temp, Ten-m, Tep4, TepIV-RA, Tes, Tet, tex, Tfb1, Tfb5, TfIIA-L, TfIIB, TfIIS, Tgi, TH1, THADA, Thd1-RA, tHMG2, tho2,
Thor, ThrRS, Tif-IA, Tim10, Tim23, Tim9a, Timp, Tina-1, tinc, Tis11, tkv, tkv-RA, tkv-RC, Tl, Tm1, Tmep, Tmx3, tna, tna-RB, Tnks, Tnpo, Tob, Toll-7, Top1, Top3beta,
TP53INP, Tpi, Tpst, Traf4, trc, Treh, trem, Trf2, Trim9, Trpm, TrpRS-m, Trx2, Trxr1, Tsf2, Tsp39D, Tsp42Ed, Tsp42Ee, Tsp42Ef, Tsp66E, Tspo, Ttc7, Ttd14, ttk, TTLL12, TTLL5,
ttm50, tty, tub, Tudor-SN, tum, tws, twz, Uba3, UbcE2M, Ube4B, Ubi-p5E, Ubi-p63E, ubl, Ufl1, Ugalt, Ugt302C1, Ugt316A1, Ugt35C1, Ugt49B1, Ugt50B3, Ugt86Dd-RB, Unc-115a, unc-119, unc-45, unc-5,
Unc-76, Upf1, UQCR-11, UQCR-C2, UQCR-Q, uri, usp, Usp12-46, Usp15-31, Usp2, Usp20-33, Usp39, Usp47, Usp7, Usp8, Utx, Uvrag, uzip, ValRS, vap, vari, vari-RB, vas, velo, Veneno,
vg, Vha100-1, Vha100-2, Vha16-1, Vha26, Vha36-1, VhaM9.7-b, VhaPPA1-1, viaf, vig2, vimar, Vinc, vir, vkg, vkg-RA, vlc, vn, Vps11, Vps13, Vps2, Vps20, Vps20-RA, Vps33B, Vps36, Vps45,
Vps8, Vrp1, Vrp1-RE, vsg, Vsp37A, vtd, vtd-RA, Vti1b, wake, wap, waw, wda, wde, Wdfy2, wdn, Wdr24, Wdr37, Wdr62, Wdr92, wech, wgn, whd, wnd, Wnt5, WRNexo,
wuho, wun, wun2, xit, xmas, Xpc, XRCC1, Xrp1, yem, Yeti, Yif1, yrt, ytr, yuri, Z600, Zaf1, ZAP3, Zasp52, Zcchc7, Zdhhc8, zf30C, zfh1, zfh2, Zfrp8, Zfrp8-RA,
Zif, zip, Zip102B, Ziz, ZnT77C, ZnT86D, zpg, Zyx
